GO term: pyrimidine nucleotide metabolic process
Species: Macaca mulatta
Database: Gene Ontology annotations
Description: The chemical reactions and pathways involving a pyrimidine nucleotide, a compound consisting of nucleoside (a pyrimidine base linked to a deoxyribose or ribose sugar) esterified with a phosphate group at either the 3' or 5'-hydroxyl group of the sugar.
Identifier: GO:0006220
Synonyms: pyrimidine nucleotide metabolism
Parent terms: is a nucleotide metabolic process; is a pyrimidine-containing compound metabolic process
Child terms with annotated genes: pyrimidine nucleotide biosynthetic process (34); pyrimidine nucleotide catabolic process (15); pyrimidine ribonucleotide metabolic process (32); pyrimidine deoxyribonucleotide metabolic process (20)
Aspect: biological process
Evidence codes: IEA electronic annotation

Genes annotated directly (2):
- DCK (deoxycytidine kinase): involved in, IEA
- ENPP3 (ectonucleotide pyrophosphatase/phosphodiesterase 3): involved in, IEA

Further genes annotated to more specific terms (45):
TK1, UPB1, CMPK1, UMPS, A0A5F7ZFW5, CDADC1, NME3, ENTPD4, CDA, CTPS1, NT5M, TYMS, CTPS2, DCTPP1, SLC4A7, NME5, NME9, DPYS, DHODH, HP, RRM1, DUT, NME2, NME4, UPP1,
UCKL1, NME7, DCTD, CAD, UCK2, NME1, AK9, UPP2, ENTPD5, DPYD, DTYMK, A0A5F7ZE21, NT5C, AK3, CMPK2, ENTPD7, DECR2, SHMT1, UCK1, NME6
